Disease: Inclusion Body Myositis (disorder)
Species: Homo sapiens
Database: DisGeNET, all sources
UMLS: C0238190
Class: Disease or Syndrome

Score 0.3 or more (1):
GNE

Score below 0.1, mostly text-mined (86):
- NT5C1A (5'-nucleotidase, cytosolic IA)
- APP (amyloid beta precursor protein)
- HLA-DRB1 (major histocompatibility complex, class II, DR beta 1)
- TARDBP (TAR DNA binding protein)
- APOE (apolipoprotein E)
- SQSTM1 (sequestosome 1)
- GTF2H1 (general transcription factor IIH subunit 1)
- KHDRBS1 (KH RNA binding domain containing, signal transduction associated 1)
- NUP62 (nucleoporin 62)
- DCTN4 (dynactin subunit 4)
- MSTN (myostatin)
- GSN (gelsolin)
- HLA-C (major histocompatibility complex, class I, C)
- MAPT (microtubule associated protein tau)
- PLAAT4 (phospholipase A and acyltransferase 4)
- SDC1 (syndecan 1)
- TRBV20OR9-2 (T cell receptor beta variable 20/OR9-2 (non-functional))
- CDR3 (Cerebellar degeneration-related autoantigen-3)
- FYCO1 (FYVE and coiled-coil domain autophagy adaptor 1)
- ACTB (actin beta)
- AGER (advanced glycosylation end-product specific receptor)
- AOC2 (amine oxidase copper containing 2)
- BCL2 (BCL2 apoptosis regulator)
- CAPN3 (calpain 3)
- MS4A1 (membrane spanning 4-domains A1)
- CD34 (CD34 molecule)
- CD36 (CD36 molecule (CD36 blood group))
- CD38 (CD38 molecule)
- CD47 (CD47 molecule)
- CST3 (cystatin C)
- DES (desmin)
- EMD (emerin)
- EPHB2 (EPH receptor B2)
- NR3C1 (nuclear receptor subfamily 3 group C member 1)
- H1-0 (H1.0 linker histone)
- HK1 (hexokinase 1)
- HLA-DQA1 (major histocompatibility complex, class II, DQ alpha 1)
- HLA-DRB3 (major histocompatibility complex, class II, DR beta 3)
- HMGB1 (high mobility group box 1)
- IFN1@ (interferon, type 1, cluster)
- IFNG (interferon gamma)
- IL1B (interleukin 1 beta)
- IL6 (interleukin 6)
- LMNA (lamin A/C)
- MLF1 (myeloid leukemia factor 1)
- MMP1 (matrix metallopeptidase 1)
- MMP9 (matrix metallopeptidase 9)
- PMP22 (peripheral myelin protein 22)
- POLG (DNA polymerase gamma, catalytic subunit)
- MAPK1 (mitogen-activated protein kinase 1)
- PSMB10 (proteasome 20S subunit beta 10)
- PSME1 (proteasome activator subunit 1)
- PTPRC (protein tyrosine phosphatase receptor type C)
- MOK (MOK protein kinase)
- TRIM21 (tripartite motif containing 21)
- TGFB1 (transforming growth factor beta 1)
- THBS1 (thrombospondin 1)
- TIMP1 (TIMP metallopeptidase inhibitor 1)
- TTR (transthyretin)
- UBB (ubiquitin B)
- VCP (valosin containing protein)
- AOC3 (amine oxidase copper containing 3)
- DNAJB6 (DnaJ heat shock protein family (Hsp40) member B6)
- OPTN (optineurin)
- KLRG1 (killer cell lectin like receptor G1)
- NFAT5 (nuclear factor of activated T cells 5)
- LILRB1 (leukocyte immunoglobulin like receptor B1)
- KDELR1 (KDEL endoplasmic reticulum protein retention receptor 1)
- ICOSLG (inducible T cell costimulator ligand)
- SYNM (synemin)
- RIGI (RNA sensor RIG-I)
- PABPC1 (poly(A) binding protein cytoplasmic 1)
- RRM2B (ribonucleotide reductase regulatory TP53 inducible subunit M2B)
- FOXP3 (forkhead box P3)
- TNFRSF12A (TNF receptor superfamily member 12A)
- KRT20 (keratin 20)
- TWNK (twinkle mtDNA helicase)
- CHMP1B (charged multivesicular body protein 1B)
- ROBO3 (roundabout guidance receptor 3)
- MAP1LC3A (microtubule associated protein 1 light chain 3 alpha)
- UCN2 (urocortin 2)
- DCD (dermcidin)
- RBM45 (RNA binding motif protein 45)
- MALAT1 (metastasis associated lung adenocarcinoma transcript 1)
- CCR2 (C-C motif chemokine receptor 2)
- LOC102723996 (ICOS ligand)
